Organism: Macaca mulatta
Source: Gene Ontology annotations
Aspect: molecular function
Evidence codes: IBA biological aspect of ancestor; IEA electronic annotation

Genes annotated directly (2):
- GPR84: enables, IBA
- UTS2R: enables, IBA; IEA

GO term: urotensin II receptor activity
Combining with urotensin II to initiate a change in cell activity.
Identifier: GO:0001604
Parent terms: is a G protein-coupled peptide receptor activity
